abnormal mammary gland lobule morphology
Mus musculus, Mouse Genome Informatics, Mammalian Phenotype annotations of single-gene genotypes

any structural anomaly of a group of alveoli and the intralobular portion of the terminal duct of the mammary gland

Identifier: MP:0009505
Parent terms: is a abnormal mammary gland morphology
Child terms with annotated genes: abnormal mammary gland alveolus morphology (26)

Genes whose perturbation gives this phenotype (5):
- Foxb1 (forkhead box B1): Foxb1<tm1Lby>/Foxb1<tm1Lby> PMID:11170346
- Tnfaip3 (tumor necrosis factor, alpha-induced protein 3): Tnfaip3<m1Apb>/Tnfaip3<m1Apb> PMID:35464428
- Csf1 (colony stimulating factor 1 (macrophage)): Csf1<op>/Csf1<op> PMID:7937762
- Brca1 (breast cancer 1, early onset): Brca1<tm5.1Cxd>/Brca1<tm5.1Cxd> PMID:19996295
- Inhbb (inhibin beta-B): Inhbb<tm1Jae>/Inhbb<tm1Jae> PMID:8125256

Further genes annotated to more specific terms (24):
Gpat4, Cuzd1, Skil, Lbh, Chuk, Ptprf, Esr2, Igfbp7, Mrtfa, Lif, Gja1, Neat1, Pgr, Zfp157, Dgat1, Oas2, Cdh3, Erbb3, Agap2, Mirc19, Mir31, Akt1, Bhlha15, Afap1
